Set: sarcoma
Species: Homo sapiens
Database: Harmonizome dataset GeneRIF Biological Term Annotations
Description: A usually aggressive malignant mesenchymal cell tumor most commonly arising from muscle, fat, fibrous tissue, bone, cartilage, and blood vessels. Sarcomas occur in both children and adults. The prognosis depends largely on the degree of differentiation (grade) of the tumor. Representative subtypes are liposarcoma, leiomyosarcoma, osteosarcoma, and chondrosarcoma.. A malignant mesenchymal neoplasm arising exclusively from the soft tissues. Representative examples include soft tissue sarcoma, extraosseous Ewing sarcoma/peripheral primitive neuroectodermal tumor, and malignant hemangiopericytoma.|Neoplasms developing from some structure of the connective and subcutaneous tissue. The concept does not refer to neoplasms located in connective or soft tissue.|A cancer that affects connective tissue resulting in mesoderm proliferation.|A malignant mesenchymal neoplasm arising from muscle tissue, adipose tissue, blood vessels, fibrous tissue, or other supportive tissues excluding the bones.|Type of cancer of the bone, cartilage, fat, muscle, blood vessels, or other connective or supportive tissue. (Experimental Factor Ontology, EFO_0000691)
Set type: biological term
Association: gene-biological term associations from literature-supported statements describing functions of genes
Measurement: association by literature curation

Genes (313):
ABCB1, ABCC1, ABCG2, ACKR3, ADAMTS1, AKT1, ALDH1A1, ALDH2, ALK, ALOX5, AMFR, ANG, ANGPTL4, ANPEP, APC, ASPSCR1, ATF1, ATXN2, AURKA, AURKB, AXL, BAD, BCL11B, BCL2, BCOR,
BIRC5, BMI1, BRAF, BSG, CA9, CASP8, CAV1, CCAR2, CCL2, CCL20, CCN3, CCNB3, CCND1, CCNE1, CD109, CD248, CD33, CD34, CD40LG, CD74, CD82, CD86, CD99, CDC25A, CDH1,
CDK3, CDK6, CDK8, CDKN1A, CDKN1B, CDKN2A, CDKN2B, CFL1, CIC, CLDN1, CLDN7, CLTA, COL11A2, CREB1, CREB3L1, CREB3L2, CRK, CRP, CSPG4, CTLA4, CTNNB1, CX3CL1, CXCL1, CXCL16, CXCL8,
CXCR4, CXCR6, DDIT3, DEFB4A, DKK2, DLL4, DRAM1, DSP, DTL, DUX4, DUX4L1, EDNRA, EDNRB, EFNB2, EGFR, EGR2, ELAVL1, ELF3, ENG, EPHA2, ERBB2, ERBB3, ERBB4, ERG, ESR1,
ESR2, EWSR1, EYA3, EZR, FAS, FAU, FES, FGF2, FGFR1, FGFR2, FGFR3, FLI1, FOXM1, FOXO4, FUS, FZD3, GAB1, GADD45A, GPC3, GSK3B, GSTM4, HBEGF, HDGF, HIF1A, HP,
HPSE, HRAS, HSPB1, ID1, ID2, IGF1, IGF1R, IGF2, IGFBP3, IL1B, IL2RB, IL3RA, IL4, IL6, INHA, ITGB3, JAG1, KCMF1, KDM1A, KDR, KEAP1, KIT, KLF6, KMT2A, KRT17,
LATS1, LGALS1, LPAR3, LPAR5, LRP1, LYVE1, MALAT1, MAP3K7, MAPK14, MAPT, MCL1, MDK, MDM2, MDM4, MET, MGMT, MIR106A, MIR125B2, MIR145, MIR21, MIR29A, MIR30A, MIR31, MIR34A, MIR363,
MIR708, MIRLET7A1, MITF, MKI67, MLANA, MLH1, MME, MMP1, MMP2, MMP3, MMP9, MSH2, MTOR, MUC4, MYC, MYCN, NCAM1, NCOA3, NEWENTRY, NFATC2, NFE2L2, NFKB1, NGFR, NKX2-2, NPM1,
NPY1R, NR0B1, NR4A3, NRG1, OGA, OSM, PARP1, PATZ1, PAX2, PAX3, PAX8, PBRM1, PDGFB, PDGFRA, PDGFRB, PECAM1, PGR, PIAS4, PIK3CD, PIK3CG, PIWIL1, PIWIL2, PIWIL4, PLAGL1, PLAU,
PLAUR, PLD2, PLOD2, PML, POU4F1, PRKCB, PROM1, PROX1, PTEN, PTGS2, PTK2, PTPRD, PTX3, PVR, RAC1, RAD51, RASSF1, RASSF2, RB1, RCAN1, RPS6, RPS6KB1, RUNX3, SALL2, SALL4,
SCRN1, SDHB, SDHC, SDHD, SERPINE1, SIRT1, SKI, SLAMF1, SLC2A1, SMARCB1, SNAI1, SNCG, SOD2, SOX10, SOX2, SP1, SPP1, SPRY1, SRC, SS18, SS18L1, SSX1, SSX2, STAT1, STAT2,
STEAP1, SYP, TARDBP, TERT, TFAP2A, TFE3, TGFBR3, THBS1, THBS2, TIA1, TLE1, TNF, TNFAIP3, TNFRSF10A, TNFRSF8, TNFSF10, TNFSF11, TNPO1, TNPO2, TP53, TPD52, TRAF6, TRIP6, TSC1, TWIST1,
VEGFA, VEGFC, VEGFD, VIM, WEE1, WNT1, WNT5A, WT1, XAGE1B, XBP1, XCR1, XRCC2, YWHAE
